Phenotype: Abnormal small intestine morphology
Species: Homo sapiens
Database: Human Phenotype Ontology gene annotations
Description: A structural abnormality of the small intestine.
Identifier: HP:0002244
Synonyms: Abnormality of the small intestine
Parent terms: is a Abnormal intestine morphology
Child terms with annotated genes: Abnormal ileum morphology (46); Protein-losing enteropathy (21); Abnormal duodenum morphology (90); Small bowel diverticula (5); Celiac disease (62); Malrotation of small bowel (10); Abnormal jejunum morphology (12); Small intestinal stenosis (29); Abnormal small intestinal mucosa morphology (32); Congenital shortened small intestine (3); Thinning of outer muscular layer of small bowel (1)

Genes with this phenotype in their diseases (2):
- FRAS1 (Fraser extracellular matrix complex subunit 1): Fraser syndrome 1 (OMIM:219000)
- CXCR4 (C-X-C motif chemokine receptor 4): WHIM syndrome (ORPHA:51636, occasional)

Further genes annotated to more specific terms (228):
ACTG2, ADAM17, ADAMTS3, AIRE, AK2, ALDH18A1, ALG1, ALG3, ALG6, ALG8, ALG9, AP1S1, ARID1B, ARL6, ARPC5, BBIP1, BBS1, BBS10, BBS12, BBS2, BBS4, BBS5, BBS7, BBS9, BICRA,
BLNK, BMPR1A, BRCA1, BRCA2, BRIP1, BUB1, BUB1B, BUB3, CAMK2A, CARD8, CCBE1, CD55, CDC45, CDK4, CDKN1B, CDKN2B, CDON, CENPF, CEP19, CEP290, CEP57, CFAP418, CFAP45, CHD7, CHST14,
CIITA, CLMP, COG8, CPLX1, CRIPTO, CTBP1, DEF6, DGAT1, DIS3L2, DISP1, DLL1, DOCK11, DPYS, DSE, DYRK1A, DZIP1L, EFEMP2, ELN, EP300, EPCAM, ERCC4, FAAP100, FANCA, FANCB, FANCC,
FANCD2, FANCE, FANCF, FANCG, FANCI, FANCL, FANCM, FBLN5, FBN2, FBXO22, FGF8, FGFR1, FGFRL1, FLI1, FLNA, FLT3LG, FOCAD, FOXF1, FOXH1, FOXP3, FRYL, GAS1, GLI2, GMPPB, GPC3,
GPR35, GTF2H5, HLA-DQA1, HLA-DQB1, IFT172, IFT27, IFT74, IGHG2, IGKC, IL12A, IL12RB1, IL2RA, IPO8, IRF4, IRF5, IVNS1ABP, KAT6B, KDM3B, LCT, LETM1, LRBA, LTBP1, LZTFL1, MAD2L2, MCM6,
MED12, MEN1, MIR17HG, MKKS, MKS1, MLXIPL, MMEL1, MPI, MST1, MYCN, MYH11, MYO5B, NLRC4, NODAL, NPHP1, NSD2, ODC1, PALB2, PCSK1, PERCC1, PET117, PI4KA, PIGN, PIK3C2A, PKHD1,
PLA2G4A, PLG, PLVAP, PMM2, PORCN, POU2AF1, PPP1R12A, PTCH1, PTCRA, PTEN, RAD21, RAD51, RAD51C, RBM10, RBM8A, RELA, RERE, RFWD3, RFX6, RNU6ATAC, RTTN, SALL1, SAR1B, SATB2, SCAPER,
SCLT1, SDCCAG8, SEMA4D, SGSM3, SHH, SIX3, SKIC2, SKIC3, SLC25A12, SLC9A3, SLX4, SMAD2, SMAD4, SOCS1, SPIB, SPINK5, SRCAP, STAG2, STAT1, STAT3, STAT5B, STRA6, STX3, SUFU, SYK,
TBC1D7, TBK1, TCF4, TGIF1, TNFAIP3, TNFSF15, TNPO3, TOM1, TRAF3, TRIM32, TRIP13, TTC7A, TTC8, UBE2T, UNC45A, WAC, WBP11, WDPCP, WHCR, WNT2B, WNT4, WNT7B, XIAP, XRCC2, XYLT2,
ZIC2, ZIC3, ZNF699
